Cell type: Hematopoietic stem cells, Embryonic stem cells
Species: Homo sapiens
Database: singleCellBase
Papers: Multi-layered Spatial Transcriptomics Identify Secretory Factors Promoting Human Hematopoietic Stem Cell Development
Tissue: Embryonic stem cells

Markers, PMID 32946788 (3):
- SPN (sialophorin)
- ITGA2B (integrin subunit alpha 2b)
- PTPRC (protein tyrosine phosphatase receptor type C)

Markers, PMID 32946788 (1):
- ACE (angiotensin I converting enzyme)
